GO term: endoplasmic reticulum-plasma membrane contact site
Species: Candidozyma auris
Database: Gene Ontology annotations
Description: A contact site between the endoplasmic reticulum membrane and the plasma membrane, structured by bridging complexes.
Identifier: GO:0140268
Synonyms: endoplasmic reticulum-plasma membrane contact junction; EPCS; ER-plasma membrane contact site; ER-PM contact site
Parent terms: is a organelle membrane contact site
Aspect: cellular component
Evidence codes: IEA electronic annotation

Genes annotated directly (1):
- B9J08_001612: located in, IEA
